microRNA set: Cardiovascular Diseases
Species: Homo sapiens
Database: miEAA, MNDR precursor

microRNAs (132):
- hsa-let-7a-1
- hsa-let-7a-2
- hsa-let-7a-3
- hsa-let-7f-1
- hsa-let-7f-2
- hsa-mir-1-1
- hsa-mir-1-2
- hsa-mir-101-1
- hsa-mir-101-2
- hsa-mir-103a-1
- hsa-mir-103a-2
- hsa-mir-103b-1
- hsa-mir-103b-2
- hsa-mir-105-1
- hsa-mir-105-2
- hsa-mir-1184-1
- hsa-mir-1233-1
- hsa-mir-1233-2
- hsa-mir-124-1
- hsa-mir-124-2
- hsa-mir-124-3
- hsa-mir-125b-2
- hsa-mir-128-1
- hsa-mir-128-2
- hsa-mir-1285-1
- hsa-mir-1285-2
- hsa-mir-129-1
- hsa-mir-129-2
- hsa-mir-1302-1
- hsa-mir-1302-2
- hsa-mir-1302-3
- hsa-mir-1302-4
- hsa-mir-1302-5
- hsa-mir-1302-6
- hsa-mir-1302-7
- hsa-mir-1302-8
- hsa-mir-135a-1
- hsa-mir-135a-2
- hsa-mir-138-1
- hsa-mir-138-2
- hsa-mir-151a
- hsa-mir-153-1
- hsa-mir-153-2
- hsa-mir-16-1
- hsa-mir-16-2
- hsa-mir-181a-1
- hsa-mir-181a-2
- hsa-mir-181b-1
- hsa-mir-181b-2
- hsa-mir-194-1
- hsa-mir-194-2
- hsa-mir-196a-1
- hsa-mir-196a-2
- hsa-mir-1972-1
- hsa-mir-19b-2
- hsa-mir-203a
- hsa-mir-218-1
- hsa-mir-218-2
- hsa-mir-24-1
- hsa-mir-24-2
- hsa-mir-26a-1
- hsa-mir-26a-2
- hsa-mir-29b-1
- hsa-mir-29b-2
- hsa-mir-30c-1
- hsa-mir-30c-2
- hsa-mir-3130-1
- hsa-mir-3130-2
- hsa-mir-3179-1
- hsa-mir-3179-2
- hsa-mir-3179-3
- hsa-mir-320b-1
- hsa-mir-320b-2
- hsa-mir-320c-1
- hsa-mir-320c-2
- hsa-mir-320d-1
- hsa-mir-320d-2
- hsa-mir-329-1
- hsa-mir-329-2
- hsa-mir-371a
- hsa-mir-376a-1
- hsa-mir-376a-2
- hsa-mir-378d-1
- hsa-mir-378d-2
- hsa-mir-450a-1
- hsa-mir-450a-2
- hsa-mir-451a
- hsa-mir-486-1
- hsa-mir-509-1
- hsa-mir-509-2
- hsa-mir-509-3
- hsa-mir-512-1
- hsa-mir-512-2
- hsa-mir-513a-1
- hsa-mir-513a-2
- hsa-mir-514a-1
- hsa-mir-514a-2
- hsa-mir-514a-3
- hsa-mir-515-1
- hsa-mir-515-2
- hsa-mir-516a-1
- hsa-mir-516a-2
- hsa-mir-516b-1
- hsa-mir-516b-2
- hsa-mir-518a-1
- hsa-mir-518a-2
- hsa-mir-519a-1
- hsa-mir-519a-2
- hsa-mir-521-1
- hsa-mir-521-2
- hsa-mir-526a-1
- hsa-mir-526a-2
- hsa-mir-548a-1
- hsa-mir-548a-2
- hsa-mir-548a-3
- hsa-mir-548d-1
- hsa-mir-548d-2
- hsa-mir-550a-1
- hsa-mir-550a-2
- hsa-mir-550a-3
- hsa-mir-550b-1
- hsa-mir-550b-2
- hsa-mir-663a
- hsa-mir-664a
- hsa-mir-7-1
- hsa-mir-7-2
- hsa-mir-7-3
- hsa-mir-92a-1
- hsa-mir-92a-2
- hsa-mir-941-1
- hsa-mir-941-3
- hsa-mir-941-4
